MYOCD
Homo sapiens, Harmonizome dataset Pathway Commons Protein-Protein Interactions

myocardin. This gene encodes a nuclear protein, which is expressed in heart, aorta, and in smooth muscle cell-containing tissues. It functions as a transcriptional co-activator of serum response factor (SRF) and modulates expression of cardiac and smooth muscle-specific SRF-target genes, and thus may play a crucial role in cardiogenesis and differentiation of the smooth muscle cell lineage. Alternatively spliced transcript variants encoding different isoforms have been found for this gene.[provided by RefSeq, Sep 2009] (NCBI Entrez Gene Database, 93649)

Link: http://www.ncbi.nlm.nih.gov/gene/93649
Set type: interacting protein
Association: protein-protein associations from low-throughput or high-throughput protein-protein interaction data
Measurement: association by data aggregation

Genes (185):
PPM1B, EIF2AK4, MOB1A, DHX15, EPB41L3, HTATSF1, TMPO, RPLP1, RPS19, CDK3, BOLA2, CDK4, MYO1C, MAP3K1, SPTAN1, YWHAG, RANGAP1, RPL12, HSPA8, ARHGEF11, VCP, CAMK2D, MAP3K14, H1-1, S100A9,
AP3B2, RPS3A, HNRNPA1, ACTC1, NOP10, PAK5, BCLAF1, XRCC6, LRP11, HNRNPH1, STK38, TUBB2A, PTPA, HSPA1B, ARHGAP17, NCOA3, PIK3C2A, HSP90AA1, POLR1A, CPNE1, AP2A2, TRIM28, SRPK2, HSPA4, RPL7A,
POLR1C, PPP2R1A, RPL26, GAPDH, CLTA, HDAC2, SFPQ, RPS17, RPLP0, ARHGEF12, DDX3X, NPM1, HSPA1L, TUBA3C, NSUN2, ARHGEF6, TUBA4A, NOP56, VPS35, CSN2, SPIN1, PKM, AP2B1, FLNA, SCYL2,
DDX5, YBX1, CENPF, SMARCA4, NONO, AFDN, CAPN1, RPL36, PPM1A, BSN, PHKA2, KDM3A, THRAP3, ARHGAP21, MRTFA, RPL21, ARRB2, YWHAB, STAT1, NUCLEOLIN, RPA1, MAP3K7, STUB1, RPL19, RPL4,
CHUK, HNRNPD, TUBB4B, SAG, HNRNPU, EEF1A1, UBC, HNRNPM, CFL1, SF3B1, HSP90AB1, H1-2, ANXA2, RPLP2, AP2A1, MYL6, RPS3, RPL11, RPL31, RPL18, H1-10, TCOF1, TMOD3, PDE4D, CDK13,
ZRANB2, SMAD3, NOLC1, LEO1, SNRPD2, CDK7, HNRNPK, SMAD2, VIM, SRRM2, SRF, CALM1, MAPK1, GSK3B, SF3B2, EIF4B, RPL35, TAB1, CLTB, MYOD1, H2AX, UBB, SNRPD1, MYH9, PABPC1,
GSN, RPL7, IGF2BP1, TUBA1C, TUBB3, ARRB1, WDR77, CSNK1A1L, RAB11FIP5, ERH, RBM10, CSNK2A1, MAMSTR, CUL5, CTNNA1, RPL35A, PRMT5, RPL22, ALYREF, DGKZ, RPS4X, SPIN3, KPNB1, PPP1R12A, PRP4K,
HSPA6, PPIA, WEE1, EEF1A2, H2AC21, RPL30, POLR2E, DGKE, HSPA5, ACTB
